Z95704.3
Homo sapiens, miEAA, NPInter mature

microRNAs (3):
- hsa-miR-326
- hsa-miR-330-3p
- hsa-miR-376c-3p
